detection of hot stimulus involved in thermoception
Rattus norvegicus, Gene Ontology annotations

The series of events in which a hot stimulus is received and converted into a molecular signal as part of thermoception.

Identifier: GO:0120168
Synonyms: sensory detection of heat stimulus during thermoception; sensory detection of hot stimulus during thermoception; sensory transduction of heat stimulus during thermoception; sensory transduction of hot stimulus during thermoception; thermoception, sensory detection of heat stimulus; thermoception, sensory detection of hot stimulus
Parent terms: is a detection of temperature stimulus involved in thermoception; part of sensory perception of hot stimulus
Aspect: biological process
Evidence codes: ISO sequence orthology

Genes annotated directly (1):
- Wdr47 (WD repeat domain 47): acts upstream of or within, ISO
